microRNA set: NONHSAG020639
Species: Homo sapiens
Database: miEAA, NPInter precursor

microRNAs (4):
hsa-mir-107, hsa-mir-6838, hsa-mir-148b, hsa-mir-148a
